Dipodomys nitratoides: curated Gene Ontology annotations
Source: UniProt-GOA
Evidence codes: ISS sequence or structural similarity

mitochondrial inner membrane (cellular component, GO:0005743)
- MT-CYB (Cytochrome b): located in, ISS
